# MRG15 (MORF-related gene 15)

Organism: Drosophila melanogaster
Source: ChIP-Atlas target genes
Method: ChIP-seq peaks within 1 kb of the transcription start site, averaged over public experiments; at most 1,000 genes are listed

Genes ranked by mean peak score (1000):
ORY, Pp1-Y1, MtnA, CG8500, capt, Tango14, CG4020, Atg16, CG43711, Tre1, Pomp, Prtl99C, vimar, CG30156, CG17002, baf, Cka, UQCR-Q, CG34250, CG3651, Naa40, CG18731, Fip1, ast, S,
CG8950, Mov10, CG31683, CG18858, Kul, Fis1, Cdc23, jagn, Pcd, CG31687, eRF3, SC35, kel, Rev1, MED30, CG3402, CG31457, CG31365, rempA, Tspo, Ubi-p63E, TM4SF, esc, eIF3f1, Ptp61F,
312, RpS21, CG3104, CG2991, ND-B14.7, ssh, Nmnat, kune, CG9107, CPT2, pelo, hoip, Pka-C1, CG11964, Rif1, CG34296, Nf1, Pka-R2, CG12128, CSN7, WRNexo, Nup43, pnut, EMC2B, TfIIA-S,
Pli, PIG-C, Dpm2, CG12016, Rnf146, CycT, Cog8, boca, Vps13, Rpe, yki, Sac1, Psf1, Gpat4, Prosalpha5, Fib, CG3085, RNF220, CG45049, ncm, Wdr81, CG32318, lig, CG17977, QIL1,
PolrMT, CG14339, Cox17, Spn88Eb, Mau2, lectin-22C, Su(dx), CG10139, unk, spn-B, CG42724, CG10286, Afti, ATPsynE, CG2082, mahj, PTP-ER, Tbce, MED14, Mfap1, conv, Sps1, pen-2, Ote, CSN3,
CG11456, Rsf1, REPTOR-BP, eEFSec, Acox57D-p, CG10565, MBD-R2, Tapdelta, mRpL55, ATPsynD, Sap-r, Snx17, Dbct, CG15027, Tbp, Eaf, mRpL42, PIG-N, crok, CG6583, RhoGAP100F, FeCH, Bre1, eEF1beta, Psi,
CG6426, Orc4, CG12849, CG9175, dre4, RtGEF, La, CstF50, CG11563, poe, Uvrag, Trf, MED20, Drep4, CG7239, CG14005, sip1, RpLP2, CG11149, scaf, Gdi, CG6420, CG33298, borr, Rae1,
Noa36, Hrb98DE, RpS26, Cnx99A, msps, Prosalpha3, IKKbeta, CG5013, CG10543, VhaM9.7-c, Pde11, CG15160, su(Hw), Polr2I, Drat, Cyt-b5, CG31321, RabGGTa, CG4338, CG17698, U2A, Ero1L, bocks, CG8312, Cul2,
CSN6, Sirt2, Der-1, CG4360, Dbp73D, SMC5, Fim, CRIF, CG5445, RNaseZ, CG12909, l(2)09851, fy, emb, GluProRS, AP-1sigma, glo, MED19, COX5A, CG7430, HipHop, CG14073, dind, CG7706, stmA,
ND-B12, Not3, Prosalpha6, Npc1a, Bcs1, Gnf1, spir, imd, Dp1, CG12024, VhaM9.7-b, COX8, Art4, Crag, CG12659, U4-U6-60K, CG7564, CG9799, l(3)04053, CG7369, wake, loco, Maf1, CG12783, CG10600,
CG10340, ova, eEF1delta, Su(var)2-HP2, Sec61beta, chm, obe, Rab26, Pc, RhoGEF3, ND-B17, Mapmodulin, sw, dpr19, Tsp42Ea, CG33303, CG30159, CG7420, RpS28a, Mgat2, CG14657, Axn, l(2)k09848, SERCA, Dpit47,
CG7849, Adf1, Ndf, Ltn1, CG9300, CG17746, Gbeta76C, CG8765, jing, JMJD4, nanos, CG11779, eIF3d1, Ankrd49, Vha13, Pfdn4, Nup58, NC2beta, rswl, Prp19, lap, Pym, CG10055, phr, alpha-Man-IIa,
Task7, Sf3b1, Rme-8, Nle, pic, bbc, CG7966, CG18870, nmd, lwr, dgt3, CIA30, CG7601, bisc, NUCB1, Incenp, Br140, twr, CG1307, Tnpo-SR, Snapin, HemK2, SCAP, RpL6, CNBP,
CG9849, l(2)k14505, alpha-Man-Ib, Pdhb, OstDelta, cid, cbc, geminin, Uev1A, Membrin, bin3, Utx, Ttc7, mib1, SCCRO4, Pex23, nudC, CG9674, CG10616, CG9933, CG6610, CG33791, CG18170, CG13295, CG12104,
Ref1, CG14985, Uck, CG34290, Orc2, sav, Ublcp1, RpS11, Mt2, Ets97D, CG6712, unc-104, Syx7, Sod2, Arp53D, mRpL41, l(1)G0004, jb, CG8093, CG11808, mTTF, Tsr1, RpL34b, CG8132, CG34117,
Rh4, CG9951, Dlg5, CG4970, blp, Son, Sap47, Kap-alpha3, CG6833, CG5478, CG10165, scat, FucTB, icln, RhoGAP54D, Dap160, pths, CG6454, CG5746, Rcc1, Cks30A, RpL7-like, JhI-21, CG34164, mdlc,
RpS20, CG4390, CG17271, Trissin, Cbl, orb, Cdc16, CSN4, CG8726, stc, CG7900, Cat, Schip1, Cox10, gry, Epg5, Tmem131, CG5510, CG32276, ATPCL, SMC1, Hipk, Cypl, CG5787, vir,
mld, Non2, Mrtf, Ice1, CG13625, eIF3b, Patronin, CG8728, CG30380, Nhe3, VhaPPA1-1, CG33096, CG33095, pad, SF2, CG9304, CG30122, CG17712, CG17648, lmgB, lmgA, Cog4, CG6144, Arpc4, eIF1A,
Vps39, Hakai, RFeSP, Uba1, Cul1, CG12159, Pop1, Mlc-c, Capr, Ccm3, CG6136, Usp47, Su(H), SmD2, CIAPIN1, CG18048, wus, puf, ash2, TBC1D5, RYBP, CG13001, CG12163, kcc, Nap1,
Cyfip, Nab2, Fkbp39, BRWD3, ana2, Sos, MrgBP, Ggamma1, CG16888, CG13751, brun, Nedd4, Edc3, CG2614, Prosalpha1, Prosalpha1R, Rcd5, Gapdh1, FBXO11, PolZ1, CG11593, pr, neb, chb, Vti1a,
CG1172, Ric, Egm, Asph, mRpS35, Pgant6, CG11334, CG11333, Rabex-5, Rtf1, RpL23A, CG13123, Nf-YA, Bet3, mbc, Trs23, Srp54k, PrBP, Nup98-96, Gen, step, mge, TBC1D23, Pino, CG1416,
p23, ytr, mbo, gbb, eIF6, CG17562, Rrp4, ItgaPS5, CG5674, RIC-3, Sou, pico, Nup205, nito, ap, CG10949, Arpc2, l(3)psg2, cos, Dhx15, TfIIS, kri, S6k, Cap-G, CG7728,
CG6664, CG5114, Usp10, CG31342, CG31278, CCDC53, Ubc10, Jasper, Gnpnat, CG5033, CG32409, mab-21, Dysb, CG2321, CG2006, CG14074, CG10418, Sec13, Polr2H, CG11247, ATPsynCF6, Rop, Ras64B, Fkbp59, eIF3k,
Trap1, Cul3, Bap170, hiw, ND-B18, wdn, smo, shv, l(3)76BDm, crq, asf1, CG7166, CG17078, Prp39, Alg11, vig, Mtr4, CanB2, CG6962, CG31368, tun, aust, Sgt, CG4853, BicD,
cyp33, Nct, LRR, Coq9, CG7006, CG30496, Dph5, yata, Ste12DOR, Rbpn-5, Kots, ATPsyngamma, CG30467, skd, Pdss2, shi, CG17834, CG15916, CG12822, Atg10, alph, Sin1, CG32452, CG31041, CG17385,
ArfGAP3, Rab6, Phae1, Mgat1, CG6479, CG13096, Nup37, Ino80, Cisd2, Aptx, Brd8, atms, Nup62, DnaJ-1, CG7997, CG44088, CG33230, CG13926, ABCB7, pns, CG7044, Tbc1d22, CG12091, Vsx1, strat,
mtsh, D12, Chrac-14, cyst, Rbsn-5, PAPLA1, und, trio, Taf11, CG9776, CG9205, CG5447, loj, l(3)07882, SF1, Rpp25, Rab10, CG17266, CG17068, CG10467, dgrn, Sec20, Sce, CG14570, Sym,
RpS27, RpL21, Madm, Khc, CG33017, RpS3, RpL37-1, Girdin, Dis3, Rrp5, CG2519, MnM, wfs1, blw, Nup133, CG42260, CkIIalpha-i3, CG11248, Als2, Vps16B, Dbp45A, CG13742, snRNP-U1-70K, rept, mRpL21,
aux, Muc30E, Mtpalpha, COX4, Rpn13, CtsL1, CG33695, CG32816, tok, l(2)34Fd, beg, Rassf, Rab14, CenB1A, Lamtor1, CG14183, CG13630, zf30C, Sec8, klar, Gp210, CG7791, CG3548, CG1620, BORCS6,
ATPsynF, spn-F, rno, mri, CG1750, l(2)gd1, RfC38, Reps, CG4751, snama, CG11537, Alg2, anchor, Vps60, TM9SF3, Syx17, Hacd2, GATAd, Ars2, mor, Not1, LysRS, Hel89B, Hecw, Nt5c,
mod, krz, vsg, mRpL4, lin, SH3PX1, Pgi, CG4440, Arf1, wds, CG13760, timeout, alpha-Catr, Tom7, Rab2, Mob4, CG34308, CG16787, sick, fs(2)ltoPP43, Prp8, CG13177, TMEM216, RpL24, Cks85A,
CG42814, CG42813, TER94, mEFTu1, RpLP0, CG7133, CG7130, Atx2, mu2, Cnb, neur, hyx, CG6700, CG31637, Pmi, PGRP-LD, Myt1, CG8675, eIF3e, CG8520, eIF3j, CG5292, beta-PheRS, RpS2, sced,
Moca-cyp, Gfat2, CG7110, CG10859, Spf45, CG15528, CSN5, CG42232, spas, Miro, Ctf4, CG8067, CG7049, CG32939, CG18542, bic, Prosbeta3, Iru, Irp-1A, Impbeta11, CG9018, CG1965, CG1105, ACXD, wdb,
robls54B, robl, pnt, pins, Rpt2, Caf1-180, CG14478, CG13599, mRpS6, bur, Uba5, Mcm10, Cip4, CG33514, Taf1, CycK, CG7650, tho2, Phb2, psidin, mura, RnpS1, PIG-L, l(2)k10201, Srp14,
Non1, Mgtor, Gem2, EloB, CG33774, mRpL13, Tnks, Spase12, RASSF8, CG10602, ics, eca, MED4, Cdc27, CG9444, CG30423, CG16896, p47, Wee1, CG31550, abs, Hr96, EMC6, CG14641, Alp1,
mRpL17, Tudor-SN, Spt3, DCAF12, Cdc2rk, CG12920, galla-1, exu, Ndc1, Myo31DF, CG6094, tweek, eIF3c, Ogdh, osi, CCHa1-R, p24-2, Unc-115b, Syx16, RtcB, Rpn10, Fkbp12, Rlip, U2af38, Polr2L,
gammaCOP, Polr2E, PEK, ND-B14, CG18853, pzg, CG4619, Arglu1, CG12974, Datp, Hsp83, CG14965, cmet, Nup188, Mccc1, CG13148, Acf, not, bora, Pih1D1, MRP, MED17, CG12321, CG10492, dos,
adp, RpL8, Gnpat, CG5742, CG5112, Yod1, Ube4B, CG33170, CG33169, CG30349, CCT8, cta, bor, asun, CG43308, zfh2, tinc, mip40, Usp14, Tab2, RpL7, Ripalpha, CG4972, Alg1, crc,
Rm62, ND-20, Mondo, CG8230, Sec16, CG1824, coil, Socs44A, Orai, Eaf6, Bdbt, Nup107, Cul5, Bicra, qkr54B, pll, TfIIA-L, Tes, mod(mdg4), Tm1, Claspin, CG8671, trr, mRpL16, Polr2J,
Plzf, Glo1, CG8677, CG32537, CG32536, CG15141, Atg18b, rho-5, kay, cdi, Syb, Rs1, RagC-D, CG6040, mEFTs, gig, eEF1alpha2, MED7, HIP-R, Dhc36C, Cap-H2, CG14244, Klp64D, Gint3, Cyt-c1
